maintenance of synapse structure
Rattus norvegicus, Gene Ontology annotations

A process that preserves the structural organistation and orientation of a synaptic cellular component such as the synaptic cytoskeleton and molecular scaffolds.

Identifier: GO:0099558
Synonyms: synaptic maintenance
Parent terms: is a cell junction maintenance; is a synapse organization
Child terms with annotated genes: maintenance of presynaptic active zone structure (10); maintenance of postsynaptic specialization structure (28)
Aspect: biological process
Evidence codes: IBA biological aspect of ancestor; IEA electronic annotation; ISO sequence orthology; ISS sequence or structural similarity; NAS non-traceable author statement

Genes annotated directly (7):
- Cbln2 (cerebellin 2 precursor): involved in, ISS; IBA; IEA; ISO
- Adgrb3 (adhesion G protein-coupled receptor B3): acts upstream of or within, ISO
- Nlgn1 (neuroligin 1): involved in, NAS PMID:29504935
- Dipk1c (divergent protein kinase domain 1C): acts upstream of or within, ISO
- C1ql1 (complement C1q like 1): acts upstream of or within, ISO
- Cbln1 (cerebellin 1 precursor): involved in, ISS; IBA; IEA; ISO
- Plxna4 (plexin A4): involved in, IEA; ISO

Genes annotated directly: involved in, ISO (7):
- Appl1 (adaptor protein, phosphotyrosine interacting with PH domain and leucine zipper 1)
- Cntnap2 (contactin associated protein 2)
- Grn (granulin precursor)
- L1cam (L1 cell adhesion molecule)
- Sdf4 (stromal cell derived factor 4)
- Sema3a (semaphorin 3A)
- Sort1 (sortilin 1)

Genes annotated directly: involved in, IBA (5):
- C1ql2 (complement C1q like 2)
- C1ql3 (complement C1q like 3)
- C1ql4 (complement C1q like 4)
- Cbln3 (cerebellin 3 precursor)
- Cbln4 (cerebellin 4 precursor)

Complexes and other annotated entities (2):
- NLGN1(+SSA+SSB) - NRXN1-beta(-SS4) complex: involved in, NAS PMID:29504935
- NLGN1(-SSA-SSB) - NRXN1-beta(-SS4) complex: involved in, NAS PMID:29504935

Further genes annotated to more specific terms (38):
Erc1, Shank1, Rab3a, Erc2, Ctbp2, Rimbp2, Psd, Bsn, Shank2, Prickle1, Dlg4, Syngap1, Itgb1, Git1, Mpp2, Hspa8, Dlg3, Dlg1, Dgkz, Arf6, Prickle2, Rapsn, Itgb3, Shank3, Pclo,
Rims2, Dlgap1, Rims3, Magi2, Ppfia2, Csmd2, Rims1, Ctnnd2, Cadm1, Tanc2, Adgrl3, Ophn1, Dlg2
